Organism: Mus musculus
Source: Enrichr library Allen Brain Atlas
Set type: genes expressed above or below the brain average in a brain structure
Resource: http://www.brain-map.org/

Up-regulated or higher (301):
Cldn1 Lgals3bp Cdhr4 Opn4 Rin3 Odad2 Pnp Gzma Atp11a Hesx1 Atp11c Txndc8 Cab39l C1ORF192 Slco1c1 Ca14 Plekhg1 Msx1 Olr1 Pax1 Tbc1d21 Zan Kif9 Zic4 Xkr9
Ddr1 Prps2 RNASET2 Hydin Cd55 Col9a3 Atp7a Rrad F2r Tceal7 Crls1 Tekt5 Rarres2 Foxr1 Id4 Dydc1 Calml4 Cnksr3 Cxcl5 Slc13a4 Ca9 Gnat3 Slc16a2 Pltp Aqp1
C2ORF40 Plekha7 Col8a2 Kl Folr1 Vwa3a Cd9 Limd1 Tmem232 Tmem107 Elovl7 Sostdc1 Fam161a Spag16 Dynlt4 Inmt Kcnj13 Mapk15 Mefv Lrrc23 Pcolce2 Ddah1 C16ORF78 Ggh Cldn2
B9d1 Sntb1 Cyb5r2 Vim Fbxo36 Trpm3 Ly6g5b Cd63 Sim1 Itgb2 Slc5a8 Ptges3l Itgae Myo5c Ergic2 Tmem72 Tgif2 Sorbs3 Neurl2 Enkur Gpx1 Pdpn Lrp2 Foxa2 C20ORF96
Lss Dsg2 Dnajc3 Plxnb2 Ace Inpp4b TMEM110-MUSTN1 Cfd Cd82 Snip1 Tifa Slc16a9 Epo Naa30 Prr15 Abca9 Awat2 UGT2B7 Ca12 Spag8 Vamp7 Lrrc36 Pdia2 C11ORF88 Slc6a16
Igfbp2 Dcun1d3 Tmem179b Fbxl13 Csrp2 Adgrg7 Mrpl41 Ric8b ZNF226 Ppfibp2 Tnfaip8 Col8a1 Efemp1 Mgst2 Wfdc2 Parp4 Morc4 Abca4 St6galnac2 Fem1c Id3 Oca2 Hspg2 Fryl Gulp1
Sh3d19 Foxm1 Pdyn Sema3b Tekt1 Serpinh1 Slc12a2 Aknad1 Drc11 1700024G13Rik CCDC169-SOHLH2 Rora MAGEA11 Dynlrb2 Awat1 Grk5 Lpo Alas2 Bloc1s1 Ttc21a Odad4 Clec14a Ybey Mxra8 Mak
Rspo1 Nid2 Phactr2 Parvb Stxbp4 Cd53 Ak7 Lrrc46 Dbi C9ORF135 Il36a Rgs20 Cacna2d4 Cfap100 Cnmd C10ORF107 Trpm6 Samd5 Mrgprd Ttr Lamp2 Tg Col27a1 Col6a6 Syt6
Itga4 Ttc36 Ramp3 H1f2 Efhc2 Acaa2 Ephx1 Lef1 Slc39a12 Rbm47 Fam91a1 Dlec1 Prox1 Hpgd Npc2 Efhc1 Acacb Nwd1 Lrp10 Tcf7l2 Cecr2 S100a1 Wwtr1 Dnali1 Eno4
Lamc3 Ccdc125 Ctnna1 Mycbp Or6n1 Iah1 Krt18 Or4n5 Or4k5 Artn Odad1 Mfrp LOC100505767 Prkcd Clec4d Arhgap42 Or14j1 Ampd1 Tssk4 Gjc1 Lrrtm2 Alpl Slc31a1 Fkbp9 Ttc12
Foxj1 Gbe1 Nlrc3 Rnase6 Slc39a13 Musk Cobll1 Mmp14 Fam151b Timp3 DEFB116 Oit3 FLJ22184 Prlr Trpv2 Ankrd44 Eml3 C9ORF116 Pbxip1 Grm1 Steap1 Il36b Trpv4 Gss Hnrnph3
Adcy5 Tnfsf8 Zmat4 Prom2 Clmn Cuzd1 Prss37 Irf8 Gemin6 C15ORF26 Ttll10 Pcolce Ctsc Duox1 Saxo4 Slc26a11 Tab3 Pgpep1l Ppfibp1 Id1 Rbp1 Capsl Ccdc134 Spata25 Rrm2
Cnn3

Down-regulated or lower (300):
Inpp5f, Dtx1, Ankmy2, Best2, Aasdhppt, Dop1b, Cradd, Negr1, Soat2, Slc38a4, Zfp3, Pcdh11x, Ankrd34a, Nap1l3, Col11a1, Plekhf2, C16ORF92, C1qtnf3, Crhr1, Psmb1, Cdh18, Mkln1, Glyctk, Mrpl37, Ppp2r2b,
C19ORF60, Parm1, Mcrip2, Adgrl2, Prmt2, Cyb5b, Pcdh7, Asphd2, Csnk2b, Tead2, Trpc5, Cdrt4, Rusc2, KIAA0196, Tra2b, Ryr2, Prss12, Hpx, Gfm2, Snrpd2, Clint1, Gmds, Nudt16, Rab3b, Trib2,
Asb6, Terf2ip, Serpini1, Rpp25, Usp49, Fgr, Mastl, Col19a1, Psma7, Stxbp1, Hps1, Tbxas1, Pcyox1, Tmem175, Cnga2, Cdh7, Stx1b, Usp16, Cstf2, Eif4a3, Eefsec, Dcaf7, Gjd2, Slc25a36, Lgr5,
Slc5a1, Hectd2, Cds2, Stom, Pabpc4, Abcb4, Szt2, Ndn, Thop1, Mepe, Rasgrf1, Itfg1, Apbb3, Tbc1d19, Fgfr3, Iqsec3, Hdac6, Rab9, Ilf2, Spns2, Mlx, Cdkn2b, ZNF623, Sh3bp5l, Gck,
Ccdc28b, Sbds, Gsc, Plscr3, Aldh1l2, Pex11b, Cdx2, Rcl1, Cabp7, Dnajb12, Gna15, Uchl5, C1d, Ube2q2, Maml3, Rps19, Ykt6, Ppm1g, Xirp1, Plcxd2, Alg2, Entpd6, Maco1, Tkfc, Doc2a,
Runx1, Ap3b1, Mfsd6, Tmem50b, Septin14, Lyzl1, Ldoc1, Arl5b, Crybb1, L2hgdh, Rnf40, Mtf2, Dab1, Zswim3, Penk, Garnl3, Thoc5, Birc6, Akr1b1, Bag2, Prg3, Megf8, Mrpl35, Gspt2, Rprm,
Cdyl2, Msto1, Dok5, Proc, Fgf14, Thap1, Ints8, Traf7, Mrps12, Mrps18c, Mrpl44, Zfp697, Brd3, Dgkq, Omg, Sms, Adam11, Cnr1, Polr1h, Actr10, Paics, Syt4, LOC100129361, Bcas2, Zfp622,
Foxb1, Slc4a7, Fxyd6, Slc6a15, Ascc3, Trmt6, Scrg1, Septin3, Washc1, Eif5, Stac2, Mocs2, Asl, Lysmd3, Abhd16a, Gabrg2, Npdc1, Usp36, C12ORF43, Serac1, Slc39a6, F8, Fbxl19, Rab26, Acbd6,
Rnf4, Acsf3, Bivm, Brd8, Slc9a6, Enox2, Crh, Tcerg1, Il2rb, Mast1, Birc2, C1ORF21, Ilkap, Syn3, Tyr, Nova1, Rragc, Art5, Eml4, Gon4l, Pold2, Rmnd1, Adck5, Gnptab, Wipi2,
Ube2v1, Kcnc4, Eddm3b, Hps4, Slc38a7, Nop56, Cbln4, Gpr85, ISY1-RAB43, Prmt7, Zg16, Thoc3, Ccdc83, Cnot4, Scg2, Rpgrip1, Tmem240, Svop, Aplnr, Sgcd, Mnt, Daxx, Bex3, Ppip5k2, Serpina12,
Npvf, Pomp, C19ORF43, Hmox2, E2f3, Tmem11, Camk2g, Mysm1, Hes7, Gk, Spata7, Srgap3, Eipr1, Ubqln1, Tmed4, Ccnh, Dner, Rnps1, Vmo1, Gtf2h2, Rps7, Armc8, Barhl1, Ephb4, Dolk,
C10ORF35, Arhgdig, Taf4b, Picalm, Grpr, Erp29, Ripply3, Rnf208, Dbnl, Vash1, Pcdha12, Insyn2a, Arhgef1, Acrv1, Fuca2, ZNF606, Kcnk13, Nptx1, Pfn2, Pde3b, Mlxipl, Tnfrsf21, Has2, Atp5if1, L3mbtl4

Set: Anteroventral nucleus of thalamus
